Organism: Escherichia coli K-12 MG1655
Source: iModulonDB, dataset precise1k
Method: independent component analysis of an RNA expression compendium
Expression variance explained: 0.37%

Member genes:
- fliI (b1941): flagellum-specific ATP synthase FliI [Cell motility]
- fliJ (b1942): flagellar biosynthesis protein FliJ [Cell motility]
- fliK (b1943): flagellar hook-length control protein [Cell motility]
- dppF (b3540): dipeptide ABC transporter ATP binding subunit DppF [Inorganic ion transport and metabolism]
- dppD (b3541): dipeptide ABC transporter ATP binding subunit DppD [Amino acid transport and metabolism]
- dppC (b3542): dipeptide ABC transporter membrane subunit DppC [Amino acid transport and metabolism]
- dppB (b3543): dipeptide ABC transporter membrane subunit DppB [Amino acid transport and metabolism]
- dppA (b3544): dipeptide ABC transporter periplasmic binding protein [Amino acid transport and metabolism]

iModulon: Dipeptide iModulon
Regulator: gcvB and IHF and Fnr
Function: Dipeptide transport; flagellar biosynthesis
Category: Uncharacterized
Overlap with the known regulon: precision 62%, recall 83%
